Cell type: Hematopoietic cells, Olfactory bulb
Species: Mus musculus
Database: singleCellBase
Papers: Single-Cell RNA-Seq of Mouse Olfactory Bulb Reveals Cellular Heterogeneity and Activity-Dependent Molecular Census of Adult-Born Neurons
Tissue: Olfactory bulb

Markers, PMID 30517858 (5):
Aif1, Cd52, Cd74, Hba a1, Siglich
